# olfactory field

Organism: Danio rerio
Source: Alliance of Genome Resources curated wild-type expression
Aspect: zebrafish anatomy

Neurogenic field fated to develop into the olfactory placode.

Genes expressed here (8):
- dlx3b (distal-less homeobox 3b): (Segmentation:5-9 somites, RNA in situ) PMID:19759292; (Segmentation:5-9 somites, RNA in situ) PMID:12070088
- dlx4b (distal-less homeobox 4b): (Segmentation:5-9 somites, RNA in situ) PMID:12070088
- ebf2 (EBF transcription factor 2): (Segmentation:5-9 somites, RNA in situ) PMID:9784615
- fgf24 (fibroblast growth factor 24): (Segmentation:5-9 somites, RNA in situ) PMID:19823566
- insm1b (INSM transcriptional repressor 1b): (Segmentation:5-9 somites, RNA in situ) PMID:21965609; (Segmentation:10-13 somites, RNA in situ) PMID:21965609
- irf6 (interferon regulatory factor 6): (Segmentation:5-9 somites, RNA in situ) PMID:19013452
- pitx3 (paired-like homeodomain 3): (Segmentation:5-9 somites, RNA in situ) PMID:23078916
- plxna2 (plexin A2): (Segmentation:5-9 somites, RNA in situ) PMID:24917502; (Segmentation:10-13 somites, RNA in situ) PMID:24917502

Identifier: ZFA:0007062
Synonyms: olfactory fields
Parent terms: is a neurogenic field
